microRNA set: regulation of osteoclast development
Species: Homo sapiens
Database: miEAA, miRPathDB GO Biological process mature

microRNAs (3):
hsa-miR-182-5p, hsa-miR-29b-3p, hsa-miR-92a-1-5p
